Organism: Caenorhabditis elegans
Source: WormEnrichr library Coexpression Predicted GO Cellular Component 2018
Set type: genes predicted for the term from their co-expression with genes already linked to it

Genes (134):
nhl-2, unc-104, crh-1, ldb-1, ehs-1, csnk-1, nsf-1, daf-3, pef-1, hmr-1, unc-64, ctbp-1, gid-2, rabx-5, ced-1, unc-26, dpy-21, bar-1, ncx-4, camt-1, mgl-3, dsh-1, mgl-2, cfi-1, madf-9,
cebp-1, hda-4, rab-3, unc-73, skn-1, gpa-7, set-16, unc-16, nlg-1, daf-2, ubc-17, daf-1, atf-7, frm-1, ptl-1, unc-79, tsp-6, vhp-1, dyc-1, bet-1, let-765, B0198.3, rsks-1, cyld-1, egl-27,
zag-1, apl-1, sma-9, hpo-11, vab-10, unc-80, mnk-1, dop-5, kin-29, unc-18, hipr-1, unc-10, lat-1, sad-1, ida-1, mvk-1, unc-51, hlh-30, ssl-1, egl-4, abts-3, dyn-1, sam-10, sup-37, spk-1,
gar-1, let-526, mef-2, lin-14, etr-1, klc-2, kin-2, daf-8, pis-1, exc-7, cbp-1, daf-5, vab-1, magi-1, jac-1, che-3, zfh-2, rig-3, trp-2, plx-1, fbxl-1, egl-2, nxf-1, lrp-2, daf-4,
unc-103, trk-1, wnk-1, itsn-1, nhr-6, ptc-1, mca-3, bam-2, sax-7, rpm-1, plx-2, ptp-1, nhr-3, jnk-1, unc-1, dgk-1, ncr-1, pad-1, lfi-1, lpin-1, C24A8.6, piki-1, let-23, tbc-8, qui-1,
pxf-1, tax-6, hif-1, lgc-39, mpz-1, zfp-1, dkf-2, klp-4, syg-1

Gene list: endocytic vesicle (GO:0030139)
